JRKL (JRK like)
Homo sapiens, ChEA3 tissue library, adipose

Content: genes co-expressed with the factor in samples of this tissue

Co-expressed genes (300):
SLC35B3 TMX3 ZBTB1 MOB4 C11orf58 GORAB RECQL SDAD1 NCBP2 KRR1 UBE2V2 RAB18 LIG4 GOPC PPIL4 LRRC40 MZT1 WDR53 ELMOD2 HMGN4 SPTLC1 ALKBH8 TGDS PCNP ATG4C
RALA SNRNP48 CNEP1R1 UBA5 UFL1 BMI1 FAR1 DDX1 BBS7 ZNF146 CGGBP1 KATNA1 ARMCX3 EXOSC9 TMA16 CWC27 TM9SF3 BIRC2 METTL14 COMMD2 ETAA1 ATAD1 ADSS2 TRMT10A ACTR2
MAP3K7 URI1 CBX3 HNRNPH2 OTUD6B TSN ARL8B TOMM20 TAF7 ZBTB6 SREK1IP1 ZNF449 TTC33 ZBTB33 UBE2D1 ZBTB26 POLR3F SASS6 MORF4L1 ARL1 EXOC5 ZNF770 RBM7 ZNF501 ATP2C1
SCFD1 BRCC3 SSB ACTR6 DPY19L4 FAM149B1 SEPTIN7 DYNLT3 RWDD3 SELENOF CFL2 ACTL6A SACM1L KCTD9 ZNF300 UBL3 MYNN UFM1 NFYB BRMS1L FYTTD1 AZI2 TRMT13 ZCCHC10 CNIH1
RFXAP ZNF404 PSMC6 CHUK SUZ12 ABRAXAS2 XRCC4 C1orf52 EMC2 AP1AR TRMT1L TWF1 BBS10 CUL5 ZNF230 ODR4 RLIG1 THAP1 RMI1 TMEM167B SRP9 SEC63 C2orf69 SMNDC1 FZD6
UBLCP1 UBXN4 DCUN1D4 TDP2 FPGT RSL24D1 ZRANB2 HAUS1 BLZF1 ZNF615 EIF1AX RYK MAGOHB HPF1 DENR USP1 SPIN1 NUDT21 SGCB LCA5 TCEA1 LAMTOR3 TRAPPC6B ESF1 CHMP5
METTL18 ZNF84 BET1 NEDD1 UBA3 TSLIG3B GABPA RCBTB1 RNF139 RP11-686D22.7 API5 EFCAB7 TRIQK UBE2Q2 TUBE1 UBTD2 RPAP3 BIVM CHMP2B IFT57 NUDT12 C10orf88 C1D PTGES3 MEAF6
SNAP23 MIS12 ZNF354C DNAJB14 CGRRF1 VAMP7 FAM8A1 LRRCC1 PRPF40A ERLEC1 DCPH1 CNOT7 MAP4K5 RWDD4 UBE2J1 SMARCE1 TSNAX IER3IP1 ZFAND1 USP12 HSF2 SLC35A1 SLU7 TLCD4-RWDD3 GSKIP
WDR5B ZSCAN32 NMI KRCC1 TBC1D23 CPNE3 MBLAC2 OCIAD1 NEK7 PNRC2 SMIM15 HDAC2 NXT2 SPCS2 RAD17 TSLIG2 COMMD8 GXYLT1 ARMC1 CUL2 TMEM267 NUP54 DESI2 ARL13B PPP2R3C
HNRNPR DSCC1 CSGALNACT2 THAP12 UTP23 LANCL1 PRIMPOL XPO1 RAD23B METTL4 UNC119B ZNF577 ANKRD49 TMEM47 ZBTB41 ARL14EP TBK1 ZNF271P TRAM1 OSTM1 SOCS4 ERLIN1 ITGB1 WDSUB1 ZNF12
PGBD1 ZDHHC20 RCN2 CEP20 CETN3 ABHD13 CROT IMPACT PPWD1 CCDC25 ASB7 C18orf54 JKAMP ANKRA2 DYNC1I2 DARS1 CHIC1 VCPKMT CALM2 GLRB ZBED8 FEZ2 MOB1B POLR2M PDCL
OSTCP1 SMARCAD1 RIOK3 LRRIQ3 ELP2 RNF170 CDC40 ATP6AP2 DNM1L GOLGA5 SNX6 RAB28 FBXL3 DHX40 RP11-724O16.1 ZNF547 MOSMO CCNC DHFR2 ARL5A POGLUT3 SMIM30 FAM20B SUMO1 G2E3
